Sustentacular cells, Olfactory epithelia
Mus musculus, singleCellBase

Papers: A Population of Navigator Neurons Is Essential for Olfactory Map Formation during the Critical Period
Tissue: Olfactory epithelia

Markers, PMID 30482691 (2):
Cyp1a2, Cyp2g1
